GO term: glucose metabolic process
Species: Xenopus laevis
Database: Gene Ontology annotations
Description: The chemical reactions and pathways involving glucose, the aldohexose gluco-hexose. D-glucose is dextrorotatory and is sometimes known as dextrose; it is an important source of energy for living organisms and is found free as well as combined in homo- and hetero-oligosaccharides and polysaccharides.
Identifier: GO:0006006
Synonyms: cellular glucose metabolic process; glucose metabolism
Parent terms: is a hexose metabolic process
Child terms with annotated genes: glucose catabolic process (2); gluconeogenesis (21)
Aspect: biological process
Evidence codes: IEA electronic annotation; ISS sequence or structural similarity

Genes annotated directly (2):
- gdpgp1.S (GDP-D-glucose phosphorylase 1 S homeolog): acts upstream of or within, ISS
- tfap2b.L (transcription factor AP-2 beta L homeolog): acts upstream of or within, ISS

Genes annotated directly: acts upstream of or within, IEA (12):
- hkdc1.S (hexokinase domain containing 1 S homeolog)
- ins.S (insulin S homeolog)
- gck.L (glucokinase (hexokinase 4) L homeolog)
- hkdc1.L (hexokinase domain containing 1 L homeolog)
- hk3.S (hexokinase 3 S homeolog)
- g6pd.L (glucose-6-phosphate dehydrogenase L homeolog)
- h6pd.S (hexose-6-phosphate dehydrogenase (glucose 1-dehydrogenase) S homeolog)
- gapdh.S (glyceraldehyde-3-phosphate dehydrogenase S homeolog)
- hk3.L (hexokinase 3 L homeolog)
- h6pd.L (hexose-6-phosphate dehydrogenase (glucose 1-dehydrogenase) L homeolog)
- ins.L (insulin L homeolog)
- gapdh.L (glyceraldehyde-3-phosphate dehydrogenase L homeolog)

Further genes annotated to more specific terms (22):
ppargc1a.S, tpi1.L, fbp2.L, pck2.S, fbp1.S, pc.L, pck1.L, g6pc3.L, g6pc1.L, fbp1.L, ppargc1a.L, gpi.S, pck2.L, g6pc1.2.S, g6pc1.3.L, g6pc1.2.L, pck1.S, gpi.L, g6pc1.3.S, g6pc1.S, foxk2.L, tpi1.S
